# SERF2

Organism: Homo sapiens
Source: miEAA, NPInter mature

microRNAs (84):
hsa-miR-103a-2-5p, hsa-miR-107, hsa-miR-10b-3p, hsa-miR-1179, hsa-miR-1197, hsa-miR-1224-3p, hsa-miR-1225-3p, hsa-miR-1233-3p, hsa-miR-124-3p, hsa-miR-1250-5p, hsa-miR-1252-5p, hsa-miR-1264, hsa-miR-1266-5p, hsa-miR-1285-3p, hsa-miR-139-3p, hsa-miR-140-3p, hsa-miR-141-3p, hsa-miR-145-3p, hsa-miR-149-3p, hsa-miR-1827, hsa-miR-185-3p, hsa-miR-200a-3p, hsa-miR-200b-3p, hsa-miR-200c-3p, hsa-miR-2110,
hsa-miR-2116-3p, hsa-miR-218-2-3p, hsa-miR-221-3p, hsa-miR-27a-3p, hsa-miR-27b-3p, hsa-miR-296-3p, hsa-miR-29a-3p, hsa-miR-29b-2-5p, hsa-miR-31-5p, hsa-miR-3125, hsa-miR-3127-5p, hsa-miR-3137, hsa-miR-3170, hsa-miR-3175, hsa-miR-3179, hsa-miR-3184-3p, hsa-miR-3192-5p, hsa-miR-3199, hsa-miR-3202, hsa-miR-335-3p, hsa-miR-338-3p, hsa-miR-342-3p, hsa-miR-369-3p, hsa-miR-372-3p, hsa-miR-421,
hsa-miR-423-5p, hsa-miR-4260, hsa-miR-4269, hsa-miR-4271, hsa-miR-429, hsa-miR-4298, hsa-miR-4306, hsa-miR-4310, hsa-miR-4314, hsa-miR-4323, hsa-miR-4644, hsa-miR-485-3p, hsa-miR-491-3p, hsa-miR-492, hsa-miR-495-3p, hsa-miR-498-5p, hsa-miR-510-5p, hsa-miR-513a-3p, hsa-miR-541-3p, hsa-miR-544b, hsa-miR-548c-3p, hsa-miR-548s, hsa-miR-583, hsa-miR-584-5p, hsa-miR-589-3p,
hsa-miR-612, hsa-miR-654-3p, hsa-miR-655-3p, hsa-miR-663b, hsa-miR-671-3p, hsa-miR-6884-5p, hsa-miR-877-3p, hsa-miR-891a-5p, hsa-miR-92a-2-5p
